Organism: Homo sapiens
Source: Enrichr library Rare Diseases GeneRIF ARCHS4 Predictions
Set type: genes associated with a disease
Resource: https://www.ncbi.nlm.nih.gov/gene/about-generif

Genes (200):
ACAP3, ACE, ACOT11, ACSF3, ADAMTSL3, AL023806.1, ALDOB, AMN, ANKS4B, ANO9, AOC1, AP002962.1, ARHGEF4, ASB3, ASPA, ASTN2, ATP10B, ATP9B, ATXN3, B3GAT1, BCL2L15, BICDL2, C2CD2L, C2orf81, CACNA1A,
CADPS, CAMSAP3, CCDC122, CCDC125, CCDC144A, CCDC30, CCDC40, CCDC57, CDK10, CEP126, CES2, CFAP221, CFAP69, CHP2, CHST6, CLN5, CREB3L3, CROCC, CYB5R5, CYP3A5, CYP4F12, DCDC1, DGAT1, DOC2A, DPEP1,
ECHDC2, EFCAB6, EFHC1, ENPEP, ENTPD8, EPHX2, EPN1, EPPIN, EPS8L3, EYS, FAM193B, FAM228B, FAM241A, FAM47E, FBXO15, FCRL5, FGF13, FRK, FRRS1L, FSIP2, GATD1, GGT6, GOLGA2P5, GSTO2, GUCA2A,
GUCY2C, HHLA2, HIP1R, HNRNPA1P54, HOOK2, HSD17B2, HTN1, INTS3, INTU, IQCN, KCNC4, KCNJ6, KCNV1, KIAA1328, KIFC2, LENG8, MAPK8IP3, MAPKBP1, MCF2L, MCF2L2, MEP1A, MICAL3, MICALL2, MIPOL1, MOGAT2,
MORN3, MPV17L, MRNIP, MROH1, MS4A10, MTRFR, MUC3A, MYLK3, MYO15B, MYO1A, MYORG, MZF1, NHERF4, NISCH, NOPCHAP1, NPFFR1, NPIPA1, NXNL2, ODF2L, OLA1P3, P4HTM, PBLD, PCDHA4, PEX26, PILRB,
PKD1, PLXNA3, PLXNB1, POTEC, PPIP5K1, PPP1R16A, PRAP1, PTPRH, RASEF, RGS11, RGS12, RILPL1, RP11-10O17.1, RP11-124L9.2, RP11-153M7.3, RP11-455G16.1, RPAP2, RPS6KA5, RPS6KL1, SACK1F, SCD5, SCIN, SGSM2, SH2B1, SH3GLB2,
SHISA9, SLC10A2, SLC13A2, SLC15A1, SLC23A1, SLC25A29, SLC27A1, SLC35E3, SLC39A5, SLC3A1, SLC5A1, SLC5A12, SLC5A9, SLC67A1, SLC6A19, SLC6A20, SLC7A9, SMPD3, SOWAHA, SPATA6L, SPIRE2, SRCIN1, SRD5A1, STARD9, SULT1B1,
SZT2, TCAF2, TCTN1, TEX35, TIGD1, TMEM212, TMEM236, TMEM45A, TMEM45B, TMIGD1, TOGARAM2, TRPM4, TSLIG3C, TTC7B, TTLL3, UNC5CL, UNC80, WDR90, WTIP, XPNPEP2, ZBTB8B, ZC3H11D, ZNF445, ZNF471, ZSWIM8

Gene list: Retinitis pigmentosa-deafness syndrome
